Organism: Homo sapiens
Source: Enrichr library Jensen DISEASES Experimental 2025
Set type: genes associated with a disease
Resource: http://diseases.jensenlab.org/

Genes (9):
ATP6V1G2, DDX39B, HLA-B, LTA, MCCD1, MICB, NFKBIL1, NRP2, PARD3B

Gene list: ACQUIRED IMMUNODEFICIENCY SYNDROME
